Organism: Homo sapiens
Source: Alliance of Genome Resources disease annotations
Evidence codes: IEA electronic annotation

Associated genes (1):
- CDKN2A (cyclin dependent kinase inhibitor 2A): implicated via orthology, IEA based on Cdkn2a (Rno)

Disease: sarcomatoid mesothelioma
Identifier: DOID:4488
Synonyms: malignant fibrous mesothelioma; spindled mesothelioma
Parent terms: is a malignant mesothelioma
